Organism: Homo sapiens
Source: miEAA, GO Annotations indirect mature

microRNAs (199):
hsa-miR-122-5p, hsa-miR-3150b-3p, hsa-miR-939-3p, hsa-miR-6879-3p, hsa-miR-8485, hsa-miR-125b-5p, hsa-miR-4755-3p, hsa-miR-6081, hsa-miR-4418, hsa-miR-16-5p, hsa-miR-3187-3p, hsa-miR-140-3p, hsa-miR-4720-5p, hsa-miR-5692c, hsa-miR-6891-5p, hsa-miR-509-3-5p, hsa-miR-455-3p, hsa-miR-4793-5p, hsa-miR-6826-3p, hsa-miR-3908, hsa-miR-4718, hsa-miR-1208, hsa-miR-6790-3p, hsa-miR-6864-3p, hsa-miR-765,
hsa-miR-30a-5p, hsa-miR-6072, hsa-miR-7106-5p, hsa-miR-4446-5p, hsa-miR-744-5p, hsa-miR-4498, hsa-miR-660-3p, hsa-miR-548e-5p, hsa-miR-5698, hsa-miR-6874-5p, hsa-miR-4492, hsa-miR-27a-3p, hsa-miR-2861, hsa-miR-5591-5p, hsa-miR-6836-5p, hsa-miR-1537-5p, hsa-miR-1233-5p, hsa-let-7b-5p, hsa-miR-500b-3p, hsa-miR-139-5p, hsa-miR-423-5p, hsa-miR-663a, hsa-miR-6870-3p, hsa-miR-3622b-5p, hsa-miR-649,
hsa-miR-92a-3p, hsa-miR-4784, hsa-miR-8062, hsa-miR-20a-5p, hsa-miR-508-3p, hsa-miR-17-3p, hsa-miR-509-5p, hsa-miR-148b-3p, hsa-miR-6132, hsa-miR-4649-3p, hsa-miR-4755-5p, hsa-miR-548b-3p, hsa-miR-6827-5p, hsa-miR-15a-5p, hsa-miR-4689, hsa-miR-6868-3p, hsa-miR-378a-5p, hsa-miR-4782-3p, hsa-miR-6795-3p, hsa-miR-6895-5p, hsa-miR-218-5p, hsa-miR-6848-3p, hsa-miR-26a-1-3p, hsa-miR-149-5p, hsa-miR-3652,
hsa-miR-4779, hsa-miR-3135b, hsa-miR-497-5p, hsa-miR-6825-5p, hsa-miR-5001-5p, hsa-miR-605-5p, hsa-miR-4508, hsa-miR-125a-5p, hsa-miR-6815-5p, hsa-miR-6747-3p, hsa-miR-8055, hsa-miR-124-3p, hsa-miR-6870-5p, hsa-miR-6791-3p, hsa-miR-6829-3p, hsa-miR-4454, hsa-miR-4799-3p, hsa-miR-6513-3p, hsa-miR-6507-5p, hsa-miR-188-3p, hsa-miR-4445-5p, hsa-miR-583, hsa-miR-2355-5p, hsa-miR-107, hsa-miR-34a-5p,
hsa-miR-6760-3p, hsa-miR-129-5p, hsa-miR-221-5p, hsa-miR-6787-5p, hsa-miR-4294, hsa-miR-6891-3p, hsa-miR-4430, hsa-miR-3121-5p, hsa-miR-4320, hsa-miR-4761-5p, hsa-miR-7162-3p, hsa-miR-5693, hsa-miR-7849-3p, hsa-miR-3621, hsa-miR-5006-3p, hsa-miR-504-3p, hsa-miR-4693-3p, hsa-miR-6838-5p, hsa-miR-7851-3p, hsa-miR-4303, hsa-miR-4765, hsa-miR-6727-3p, hsa-miR-424-5p, hsa-miR-5008-5p, hsa-miR-4751,
hsa-miR-6090, hsa-miR-5692b, hsa-miR-6892-3p, hsa-miR-214-3p, hsa-miR-103a-3p, hsa-miR-4722-3p, hsa-miR-6131, hsa-miR-1976, hsa-miR-6778-5p, hsa-miR-6726-5p, hsa-miR-5588-5p, hsa-miR-548s, hsa-miR-449a, hsa-miR-143-5p, hsa-miR-5196-3p, hsa-miR-27b-3p, hsa-miR-2276-5p, hsa-miR-122-3p, hsa-miR-342-3p, hsa-miR-6865-5p, hsa-miR-6778-3p, hsa-miR-195-5p, hsa-miR-7854-3p, hsa-miR-6821-3p, hsa-miR-6773-3p,
hsa-miR-1-3p, hsa-miR-4279, hsa-miR-4695-5p, hsa-miR-15b-5p, hsa-miR-642a-5p, hsa-miR-6802-5p, hsa-miR-4781-5p, hsa-miR-6499-3p, hsa-miR-5586-3p, hsa-miR-3663-5p, hsa-miR-3619-5p, hsa-miR-8073, hsa-miR-6510-5p, hsa-miR-4701-5p, hsa-miR-4300, hsa-miR-6858-5p, hsa-miR-570-3p, hsa-miR-4433a-5p, hsa-miR-6887-3p, hsa-miR-920, hsa-miR-203a-3p, hsa-miR-6843-3p, hsa-miR-3184-5p, hsa-miR-490-3p, hsa-miR-761,
hsa-miR-1245a, hsa-miR-3918, hsa-miR-3173-3p, hsa-miR-1304-3p, hsa-miR-4999-5p, hsa-miR-3672, hsa-miR-219a-5p, hsa-miR-6861-3p, hsa-miR-423-3p, hsa-miR-4723-5p, hsa-miR-4435, hsa-miR-8079, hsa-miR-526b-5p, hsa-miR-1237-3p, hsa-miR-29a-3p, hsa-miR-484, hsa-miR-1248, hsa-miR-6766-3p, hsa-miR-1908-5p, hsa-miR-4511, hsa-miR-762, hsa-miR-588, hsa-miR-7111-5p, hsa-miR-185-3p

microRNA set: positive regulation of establishment of T cell polarity (GO:1903905)
